Set: Schizophrenia, Childhood
Species: Homo sapiens
Database: Enrichr library DisGeNET
Set type: genes associated with a disease
Resource: https://www.disgenet.org

Genes (22):
- PDZRN3 (PDZ domain containing ring finger 3)
- STAC2 (SH3 and cysteine rich domain 2)
- GPR153 (G protein-coupled receptor 153)
- ARL16 (ARF like GTPase 16)
- SEZ6 (seizure related 6 homolog)
- UPF3B (UPF3B regulator of nonsense mediated mRNA decay)
- MYT1L (myelin transcription factor 1 like)
- PTGIS (prostaglandin I2 synthase)
- POC1B (POC1 centriolar protein B)
- ITGA6 (integrin subunit alpha 6)
- TTBK1 (tau tubulin kinase 1)
- FREM2 (FRAS1 related extracellular matrix 2)
- NLRP12 (NLR family pyrin domain containing 12)
- RELA (RELA proto-oncogene, NF-kB subunit)
- NRG1 (neuregulin 1)
- GAD1 (glutamate decarboxylase 1)
- MEST (mesoderm specific transcript)
- POC1B-GALNT4 (POC1B-GALNT4 readthrough)
- B3GNT6 (UDP-GlcNAc:betaGal beta-1,3-N-acetylglucosaminyltransferase 6)
- GTF2IRD1 (GTF2I repeat domain containing 1)
- GALNT4 (polypeptide N-acetylgalactosaminyltransferase 4)
- RYR2 (ryanodine receptor 2)
